proteasome activator complex
Macaca mulatta, Gene Ontology annotations

A multisubunit complex that activates the hydrolysis of small nonubiquitinated peptides by binding to the proteasome core complex.

Identifier: GO:0008537
Parent terms: is a protein-containing complex; part of proteasome accessory complex
Aspect: cellular component
Evidence codes: IEA electronic annotation

Genes annotated directly (3):
- PSME1 (proteasome activator subunit 1): part of, IEA
- PSME2 (proteasome activator subunit 2): part of, IEA
- PSME3 (proteasome activator subunit 3): part of, IEA
